# Multiple acyl-CoA dehydrogenase deficiency, mild type

Organism: Homo sapiens
Source: Orphanet rare diseases and associated genes

Associated genes (5):
- ETFB (electron transfer flavoprotein subunit beta): disease-causing germline mutation(s)
- SLC25A32 (solute carrier family 25 member 32): disease-causing germline mutation(s), PMID:28443623 PMID:26933868
- FLAD1 (flavin adenine dinucleotide synthetase 1): disease-causing germline mutation(s) (loss of function), PMID:28433476
- ETFDH (electron transfer flavoprotein dehydrogenase): disease-causing germline mutation(s)
- ETFA (electron transfer flavoprotein subunit alpha): disease-causing germline mutation(s)

Identifier: ORPHA:394532
Parent terms: is a Multiple acyl-CoA dehydrogenase deficiency
